tubular aggregate myopathy 2
Mus musculus, Alliance of Genome Resources disease annotations

A myopathy that is characterized by the presence of tubular aggregates in myofibrils and has material basis in heterozygous mutation in the ORAI1 gene on chromosome 12q24.

Identifier: DOID:0080686
Synonyms: TAM2
Parent terms: is a autosomal dominant disease; is a Tubular Aggregate Myopathies
Evidence codes: IEA electronic annotation; TAS traceable author statement

Associated genes (1):
- Orai1 (ORAI calcium release-activated calcium modulator 1): implicated, TAS (Orai1<em1Dirr>) PMID:39420094; TAS (Orai1<em1Ics>) PMID:39594579 | implicated via orthology, IEA based on ORAI1 (Hsa)
